microRNA set: negative regulation of cell population proliferation (GO:0008285)
Species: Homo sapiens
Database: miEAA, GO Annotations mature

microRNAs (33):
hsa-miR-133a-3p, hsa-miR-133b, hsa-miR-137-3p, hsa-miR-138-5p, hsa-miR-15a-5p, hsa-miR-15b-5p, hsa-miR-16-5p, hsa-miR-195-5p, hsa-miR-204-5p, hsa-miR-21-3p, hsa-miR-214-3p, hsa-miR-218-5p, hsa-miR-221-3p, hsa-miR-23a-3p, hsa-miR-24-3p, hsa-miR-26a-5p, hsa-miR-29a-3p, hsa-miR-29b-3p, hsa-miR-29c-3p, hsa-miR-30c-2-3p, hsa-miR-320a-3p, hsa-miR-335-5p, hsa-miR-34b-3p, hsa-miR-34c-3p, hsa-miR-378a-3p,
hsa-miR-449a, hsa-miR-486-3p, hsa-miR-518b, hsa-miR-711, hsa-miR-892b, hsa-miR-9-5p, hsa-miR-93-5p, hsa-miR-98-5p
